Neuromuscular Superpanel (part 5 of 5)
Homo sapiens, PanelApp Australia gene panels (green: diagnostic grade; amber: borderline; red: low evidence)

Parent terms: is a Neurology and neurodevelopmental disorders

Genes on the panel, continued:
- FOXP3: red, (x-linked; congenital myopathy MONDO:0019952) PMID:38982518
- FAH: green, (biallelic; Tyrosinemia, type I, MIM#	276700)
- VCP: green, (monoallelic; Inclusion body myopathy with early-onset Paget disease and frontotemporal dementia 1 167320); (monoallelic; Charcot-Marie-Tooth disease, type 2Y, MIM# 616687) PMID:25125609 PMID:25878907; (monoallelic; Frontotemporal dementia and/or amyotrophic lateral sclerosis 6 (ALS) (MIM#613954)) PMID:20301649 PMID:20301623
- DPM3: green, (biallelic; Muscular dystrophy-dystroglycanopathy (limb-girdle), type C, 15	MIM#612937) PMID:19576565 PMID:28803818; (biallelic; Muscular dystrophy-dystroglycanopathy (limb-girdle), type C, 15 , MIM#612937; Muscular dystrophy-dystroglycanopathy (congenital with impaired intellectual devel) PMID:31266720 PMID:28803818
- GEMIN5: green, (biallelic; neurodevelopmental disorder with cerebellar atrophy and motor dysfunction, MONDO:0859152) PMID:35295849
- FLVCR2: green, (biallelic; Proliferative vasculopathy and hydranencephaly-hydrocephaly syndrome, OMIM #225790)
- GNE: green, (biallelic; Nonaka myopathy (MIM#605820)) PMID:22883483 PMID:20301439 | amber, (biallelic; GNE-related motor neuropathy MONDO:0100546) PMID:33094863 | red, (biallelic; Amyotrophic lateral sclerosis) PMID:29086072
- ADGRG6: green, (biallelic; Lethal congenital contracture syndrome 9; OMIM #616503) PMID:30549416 PMID:26004201
- DHX9: green, (monoallelic; Charcot-Marie-Tooth disease, MONDO:0015626, DHX9-related) PMID:37467750
- STUB1: green, (biallelic; Spinocerebellar ataxia, autosomal recessive 16, MIM#	615768) PMID:32342324 PMID:32337344
- ACTB: amber, (monoallelic; Baraitser-Winter syndrome 1 (MIM#243310)) PMID:32588558 PMID:27625340
- PHYH: green, (biallelic; Refsum Disease MIM#266500) PMID:2433405 PMID:20301527
- PNPLA2: green, (biallelic; Neutral lipid storage disease with myopathy	610717) PMID:21544567; (biallelic; Neutral lipid storage disease with myopathy	MIM#610717) PMID:18952067 PMID:25287355
- HEXB: green, (biallelic; Sandhoff disease, infantile, juvenile, and adult forms (MIM#268800)) PMID:17251047 PMID:14722612; (biallelic; Sandhoff disease, infantile, juvenile, and adult forms MIM#268800) PMID:31995250 PMID:24263030
- ERCC8: green, (biallelic; Cockayne syndrome, type A MIM#216400); (biallelic; Cockayne syndrome, type A, MIM# 216400)
- TRAPPC2L: red, (biallelic; Encephalopathy, progressive, early-onset, with episodic rhabdomyolysis, 618331) PMID:30120216 PMID:32843486
- VMA21 (vacuolar ATPase assembly factor VMA21): green, (x-linked; Myopathy, X-linked, with excessive autophagy (MIM#310440)) PMID:27916343 PMID:25809233
- PMM2 (phosphomannomutase 2): green, (biallelic; Congenital disorder of glycosylation, type Ia, OMIM #212065); (biallelic; Neonatal-onset, leukodystrophy, abnormal serum glycoproteins, mental retardation, hypotonia, ataxia, retinitis pigmentosa, seizures, slowly progressive neuropat) PMID:20301507 PMID:20301289
- FA2H: green, (biallelic; Spastic paraplegia 35, autosomal recessive, MIM#	612319) PMID:20104589 PMID:23745665
- SYT2: green, (both monoallelic and biallelic; Myasthenic syndrome, congenital, 7, presynaptic, MIM# 616040; Myasthenic syndrome, congenital, 7B, presynaptic, autosomal recessive MIM#619461) PMID:25192047 PMID:32776697; (monoallelic; Myasthenic syndrome, congenital, 7, presynaptic, MIM# 616040; neuropathy) PMID:25192047 PMID:30533528
- POMGNT2: green, (unknown); (biallelic; Muscular dystrophy-dystroglycanopathy (congenital with brain and eye anomalies, type A, 8, 614830) | amber, (biallelic; Muscular dystrophy-dystroglycanopathy (limb-girdle) type C, 8, MIM# 618135)
- SPAST: green, (both monoallelic and biallelic; Spastic paraplegia 4, autosomal dominant, MIM# 182601; Cerebral Palsy MONDO:0006497, SPAST-related, AR) PMID:41000004; (monoallelic; Spastic paraplegia 4, autosomal dominant; Spasticity); (monoallelic) PMID:16765570 PMID:19364936
- NDUFA13: green, (biallelic; mitochondrial complex I deficiency, nuclear type 28, MONDO:0032632) PMID:39963288
- FBXO31: green, (monoallelic; cerebral palsy, MONDO:0006497) PMID:41858232 PMID:33675180
- ANO5: green, (biallelic; Muscular dystrophy, limb-girdle, type 2L, 611307; Miyoshi muscular dystrophy 3, 613319) PMID:20096397 PMID:32399949; (biallelic; Miyoshi muscular dystrophy 3 613319; Muscular dystrophy, limb-girdle, type 2L 611307) PMID:23193613
- B4GALNT1: green, (biallelic; Spastic paraplegia 26, autosomal recessive MIM#609195) | amber, (biallelic; Spastic paraplegia 26, autosomal recessive (MIM#609195; MONDO:0012213)) PMID:20301682 PMID:23746551
- COL12A1: green, (biallelic; Ullrich congenital muscular dystrophy 2 , MIM# 616470) PMID:28973083 PMID:24334604; (biallelic; Ullrich congenital muscular dystrophy 2 , MIM# 616470) PMID:24334604 PMID:28973083
- IFRD1: red, (monoallelic; Hereditary spastic paraplegia MONDO:0019064, IFRD1-related) PMID:29362493; (monoallelic; Hereditary spastic paraplegia MONDO:0019064, IFRD1-related) PMID:29362493 PMID:19409521
- SLC25A4: green, (biallelic; Mitochondrial DNA depletion syndrome 12B (cardiomyopathic type) AR MIM#615418) PMID:28823815
- SETX (senataxin): green, (monoallelic; Amyotrophic Lateral Sclerosis 4, juvenile (MIM#602433)) PMID:15106121 PMID:9497266; (both monoallelic and biallelic; dHMN/dSMA; Amyotrophic lateral sclerosis 4, juvenile MIM# 602433) PMID:23129421 PMID:16644229
- SPG21: green, (biallelic; Mast syndrome, 248900; Spastic Paraplegia, autosomal recessive) PMID:14564668 PMID:24451228
- COL9A3: amber, (monoallelic; Epiphyseal dysplasia, multiple, 3, with or without myopathy	MIM#600969) PMID:10655510
- COX20: green, (biallelic; Mitochondrial complex IV deficiency, nuclear type 11, MIM#619054)
- COL6A1: green, (both monoallelic and biallelic (but biallelic mutations cause a more severe disease form); Bethlem myopathy MIM#158810; Ullrich congenital muscular dystrophy MIM#254090) PMID:20301676 PMID:25535305
- FGD1: red, (x-linked; Aarskog-Scott syndrome, MIM# 305400; Mental retardation, X-linked syndromic 16, MIM# 305400) PMID:27551683
- SLC29A3: green, (biallelic; Histiocytosis-lymphadenopathy plus syndrome, MIM#	602782) PMID:18940313 PMID:19336477
- COL4A2: red, (monoallelic; Brain small vessel disease 2	614483) PMID:30315939
- MPDU1: green, (biallelic; Congenital disorder of glycosylation, type If, MIM# 609180; MPDU1-CDG, MONDO:0012211) PMID:11733564 PMID:11733556
- HMGCR: green, (biallelic; autosomal recessive limb-girdle muscular dystrophy (MONDO:0015152), HMGCR-related) PMID:36745799
- CPT2: green, (biallelic; CPT II deficiency, myopathic, stress-induced (exercise intolerance and rhabdomyolysis, late onset) 255110)
- TBCB: amber, (biallelic; Neurodevelopmental disorder with behavioural abnormalities and childhood onset spastic paraplegia, MIM# 621382)
- GJA1: green, (biallelic; Hereditary spastic paraplegia; Oculodentodigital dysplasia, 164200, Oculodentodigital dysplasia, autosomal recessive, 257850) PMID:31023660
- ORAI1: green, (monoallelic; Myopathy, tubular aggregate, 2 (MIM#615883)) PMID:31448844; (monoallelic; Myopathy, tubular aggregate, 2, MIM# 615883) PMID:31448844 PMID:25227914; (monoallelic; tubular aggregate myopathy MONDO:0008051) PMID:31448844 PMID:38982518
- UBA1: green, (x-linked; dHMN/dSMA; Spinal muscular atrophy, X-linked 2, MIM# 301830) PMID:18179898 PMID:32181232; (x-linked; Spinal muscular atrophy, X-linked 2, infantile, MIM# 301830) PMID:18179898 PMID:32181232 | red, (x-linked; Spinal muscular atrophy, X-linked 2, infantile, MIM# 301830) PMID:18179898 PMID:32181232
- SUCLG1: green, (biallelic; mitochondrial DNA depletion syndrome 9 MONDO:0009504) PMID:30560055 PMID:29217198
- FLNC: green, (monoallelic; Cardiomyopathy, familial restrictive 5	617047; Myopathy, distal, 4	614065)
- ERLIN1: green, (biallelic; Spastic paraplegia 62, 615681; Hereditary spastic paraplegia) | red, (biallelic; Amyotrophic lateral sclerosis) PMID:29453415
- UBAP1: green, (monoallelic; Childhood-onset hereditary spastic paraplegia; Spastic paraplegia 80, autosomal dominant	618418) PMID:31696996
- MYMX: green, (biallelic; Carey-Fineman-Ziter syndrome MONDO:0009700) PMID:35642635
- NUDT2: green, (biallelic; Muscular hypotonia; Global developmental delay) PMID:33058507 PMID:27431290
- CASK: red, (x-linked; FG syndrome 4, MIM# 300422; Mental retardation, with or without nystagmus, MIM# 300422) PMID:24278995
- B3GNT2: amber, (biallelic; Muscular dystrophy-dystroglycanopathy) PMID:23359570 PMID:23877401 | red, (biallelic; Muscular dystrophy-dystroglycanopathy) PMID:23359570 PMID:23877401
- MYH2 (myosin heavy chain 2): green, (biallelic; Proximal myopathy and ophthalmoplegia, MIM# 605637) PMID:20418530 PMID:15548556; (both monoallelic and biallelic (but biallelic mutations cause a more severe disease form); Myopathy, proximal, and ophthalmoplegia MONDO:0011577) PMID:20418530 PMID:15548556
- SPART: green, (unknown); (biallelic; Troyer syndrome, MIM# 275900; SPG20) PMID:12134148 PMID:20437587
- SCYL1: green, (biallelic; Spinocerebellar ataxia, autosomal recessive 21 (MIM#616719); acute infantile liver failure-cerebellar ataxia-peripheral sensory motor neuropathy syndrome (MONDO) PMID:26581903 PMID:30531813
- MME: green, (both monoallelic and biallelic (but biallelic mutations cause a more severe disease form); Charcot-Marie-Tooth disease, axonal, type 2T, MIM# 617017; MONDO:0014866) PMID:26991897 PMID:27588448
- SMPD4: green, (biallelic; Microcephaly; congenital arthrogryposis, intellectual disability) PMID:31495489
- MYLK: amber, (biallelic; Megacystis-microcolon-intestinal hypoperistalsis syndrome, 249210) PMID:28602422
- SLC52A1: amber, (monoallelic; Maternal riboflavin deficiency	MONDO:0014013) PMID:37510312 PMID:29122468 | red, (monoallelic; Riboflavin deficiency, MIM#615026) PMID:29122468 PMID:17689999
- TOR1AIP1: green, (biallelic; Muscular dystrophy, autosomal recessive, with rigid spine and distal joint contractures MIM#617072; Progeroid appearance) PMID:24856141 PMID:31299614 | amber, (biallelic; Congenital myasthenic syndrome)
- DNAJC3: green, (biallelic; Ataxia, combined cerebellar and peripheral, with hearing loss and diabetes mellitus, MIM# 616192) PMID:25466870 PMID:32738013
- GPT2: green, (biallelic; Neurodevelopmental disorder with microcephaly and spastic paraplegia, MIM# 616281) PMID:29882329 PMID:31471722
- LIFR (LIF receptor subunit alpha): green, (biallelic; Stuve-Wiedemann syndrome/Schwartz-Jampel type 2 syndrome, OMIM #601559)
- ATP2A1: green, (biallelic; Brody myopathy 601003) PMID:32040565; (biallelic; Brody myopathy, MIM# 601003) PMID:32040565
- MT-ND2: green, (mitochondrial; Mitochondrial disease (MONDO:0044970), MT-ND2-related) PMID:26258512 PMID:16738010
- FILIP1: green, (biallelic; Neuromuscular disorder, congenital, with dysmorphic facies, MIM# 620775) PMID:36943452; (biallelic; Neuromuscular disorder, congenital, with dysmorphic facies, MIM# 620775) PMID:36943452 PMID:37163662
- ATP2A2: amber, (monoallelic; Congenital myopathy, MONDO:0019952, ATP2A2-related; {Rhabdomyolysis, susceptibility to, 2}, MIM# 621236) PMID:39970126
- JAG1: green, (monoallelic; Charcot-Marie-Tooth disease, axonal, type 2HH 619574) PMID:32065591 PMID:25707699
- TYMP (thymidine phosphorylase): green, (biallelic; Mitochondrial DNA depletion syndrome 1 (MNGIE type), MIM# 603041; MNGIE: ptosis, ophthalmoplegia & ophthalmoparesis, hearing loss, neuropathy) PMID:9924029 PMID:14757860; (biallelic; Mitochondrial DNA depletion syndrome 1 (MNGIE type); HMSN) | red, (biallelic; Mitochondrial DNA depletion syndrome 5 (encephalomyopathic with or without methylmalonic aciduria) 612073) PMID:24199812
- MT-ND4: green, (mitochondrial; Mitochondrial disease (MONDO:0044970), MT-ND4-related) PMID:12707444 PMID:16120329
- KCNA2 (potassium voltage-gated channel subfamily A member 2): green, (monoallelic; Hereditary spastic paraplegia and ataxia)
- SGCA: green, (biallelic; Muscular dystrophy, limb-girdle, autosomal recessive 3 MIM#608099) PMID:27297959 PMID:26453141; (biallelic; Limb-girdle muscular dystrophy; Muscular dystrophy, limb-girdle, type 2D, 608099) PMID:30007747 PMID:9192266
- WSB2: green, (biallelic; Luo-Agrawal neurodevelopmental syndrome, MIM# 621552)
- L1CAM: green, (x-linked; Hereditary spastic paraplegia, 308840; MASA syndrome, 303350); (x-linked; Hydrocephalus with Hirschsprung disease or congenital idiopathic intestinal pseudoobstruction MIM#307000) PMID:9279760 PMID:11857550 | red, (x-linked; Hydrocephalus due to aqueductal stenosis 307000) PMID:31504653
- MT-RNR2: red, (mitochondrial; mitochondrial disease MONDO:0044970, MT-RNR2-related) PMID:29233888 PMID:17761147
- DYNC1H1: green, (monoallelic; Charcot-Marie-Tooth disease, axonal, type 20, MIM#	614228; Mental retardation, autosomal dominant 13, MIM#	614563) PMID:25609763 PMID:25512093; (monoallelic; Spinal muscular atrophy, lower extremity-predominant 1, (MIM#158600; MONDO:0008026)) PMID:25609763; (monoallelic; Charcot-Marie-Tooth disease, axonal, type 20, MIM# 614228) PMID:21820100 PMID:32788638 | red, (monoallelic; Spinal muscular atrophy, lower extremity-predominant 1, AD, MIM# 158600)
- GDNF: red, (monoallelic; {Hirschsprung disease, susceptibility to, 3} MIM#613711) PMID:18276829 PMID:8896568
- FAM111B: green, (monoallelic; Hereditary sclerosing poikiloderma with tendon and pulmonary involvement MONDO:0014310) PMID:27748098
- HSPG2: green, (biallelic; Schwartz-Jampel syndrome, type 1, MIM# 255800; MONDO:0009717) PMID:11101850 PMID:16927315
- TNNI2: green, (monoallelic; Arthrogryposis, distal, type 2B1, MIM# 601680) PMID:17194691 PMID:25340332
- SENP7: green, (biallelic; Arthrogryposis multiplex congenita, MONDO:0015168, SENP7-related) PMID:37460201 PMID:39763084
- LRSAM1: green, (both monoallelic and biallelic; Charcot-Marie-Tooth disease, axonal, type 2P, MIM# 614436; MONDO:0013753) PMID:20865121 PMID:22012984
- UNC80: amber, (biallelic; Hypotonia, infantile, with psychomotor retardation and characteristic facies 2) PMID:27513830 | red, (biallelic; Hypotonia, infantile, with psychomotor retardation and characteristic facies 2, MIM# 616801) PMID:26545877 PMID:26708753
- GSN: green, (both monoallelic and biallelic (but biallelic mutations cause a more severe disease form); Amyloidosis, Finnish type MIM#105120) PMID:8395367 PMID:2176164 | red, (monoallelic; Spastic ataxia, MONDO:0017845, GSN-related)
- SPG11: green, (biallelic; Amyotrophic lateral sclerosis 5, juvenile, MIM# 602099) PMID:20110243; (biallelic; Spastic paraplegia 11, autosomal recessive, MIM#	604360) PMID:18067136; (biallelic; HMSN; Hereditary Neuropathies) PMID:26556829 PMID:33581793
- PNPLA6: green, (biallelic; Laurence-Moon Syndrome (LMS) MIM#245800; Spastic Paraplegia Type 39 MIM#612020) PMID:25299038 PMID:18313024 | amber, (biallelic; Spastic paraplegia 39, autosomal recessive, MIM#	612020) PMID:18313024
- PTRH2: green, (biallelic; Infantile multisystem neurologic, endocrine, and pancreatic disease (IMNPED) (MIM#616263); Infantile-onset multisystem disease with intellectual disability, mic) PMID:25574476 PMID:27129381
- SAMD9: green, (monoallelic; MIRAGE syndrome, MIM# 617053) PMID:27182967
- GFAP: green, (monoallelic; Alexander disease MONDO:0008752) PMID:34146839
- GFPT1: green, (biallelic; Myasthenia, congenital, 12, with tubular aggregates, 610542; Limb-girdle congenital myasthenic syndrome) PMID:21310273 PMID:30635494; (biallelic; Myasthenia, congenital, 12, with tubular aggregates MIM#610542; Limb-girdle congenital myasthenic syndrome) PMID:28712002 PMID:29905857
- PDHA1: green, (x-linked; Primary Pyruvate Dehydrogenase Complex Deficiency MIM 312170) PMID:36693417 PMID:33661577
- AGK: green, (biallelic; Sengers Syndrome (MIM#212350; MONDO:0008922)) PMID:22284826
- UBQLN4: amber, (monoallelic; Amyotrophic lateral sclerosis) PMID:28463112 PMID:30804504
- HS2ST1: amber, (biallelic; Neurofacioskeletal syndrome with or without renal agenesis, MIM#619194; Intellectual disability) PMID:33159882
- BSCL2: green, (monoallelic; Silver spastic paraplegia syndrome MIM#270685; Neuropathy, distal hereditary motor, type VA MIM#600794) PMID:16765570; (monoallelic; Neuropathy, distal hereditary motor, type VC, MIM# 619112) PMID:14981520 PMID:15732094; (biallelic; Silver spastic paraplegia syndrome MIM#270685; Encephalopathy, progressive, with or without lipodystrophy	MIM#615924)
- ARPP21: amber, (monoallelic; amyotrophic lateral sclerosis MONDO:0004976) PMID:30811981 PMID:31653410
- ANO10 (anoctamin 10): green, (biallelic; autosomal recessive spinocerebellar ataxia 10, MONDO:0013392) PMID:41357347 PMID:40322871
- CYP2U1 (cytochrome P450 family 2 subfamily U member 1): green, (biallelic; Spastic paraplegia 56, autosomal recessive, 615030) PMID:23176821 PMID:32006740; (biallelic; Spastic paraplegia 56, autosomal recessive, MIM#615030) PMID:23176821
- PUS1: green, (biallelic; myopathy, lactic acidosis, and sideroblastic anemia 1 MONDO:0024553) PMID:25227147 PMID:17056637
- PNPLA8: green, (biallelic; Complex neurodevelopmental disorder, MONDO:0100038, PNPLA8-related)
- LMNA: green, (monoallelic; Muscular dystrophy, congenital, OMIM #613205); (unknown); (monoallelic; Emery-Dreifuss muscular dystrophy 2, autosomal dominant	(MIM#181350)) PMID:27220833 PMID:23746545 | amber, (biallelic; Charcot-Marie-Tooth disease, type 2B1 , MIM#605588) PMID:11799477 PMID:28902413
- MTHFR: green, (biallelic; homocystinuria due to methylene tetrahydrofolate reductase deficiency, MONDO:0009353) PMID:41557084 PMID:37972026; (biallelic; homocystinuria due to methylene tetrahydrofolate reductase deficiency, MONDO:0009353) PMID:33089527 PMID:33000330
- PDK3: green, (x-linked; Charcot-Marie-Tooth disease, X-linked dominant, 6 MIM#300905; HMSN) PMID:23297365 PMID:26801680
- TSPOAP1: green, (biallelic; Dystonia, intellectual disability and cerebellar atrophy) PMID:33539324
- VIPAS39: green, (biallelic; Arthrogryposis, renal dysfunction, and cholestasis 2, MIM#613404) PMID:20190753 PMID:35151346
- MYO9A: amber, (biallelic; Congenital myasthenic syndrome 24, presynaptic 618198) PMID:26752647 PMID:27259756; (biallelic; Myasthenic syndrome, congenital, 24, presynaptic, MIM# 618198) PMID:26752647 PMID:27259756
- ARPC3: amber, (monoallelic; Charcot-Marie-Tooth disease MONDO:0015626) PMID:36928819 PMID:26166300
- PRKAG2: green, (monoallelic; Wolff-Parkinson-White syndrome        194200; Cardiomyopathy, hypertrophic 6        600858) PMID:15766830 PMID:31049239
- KLC2: green, (biallelic; Spastic paraplegia, optic atrophy, and neuropathy MIM#609541) PMID:26385635; (biallelic; Spastic paraplegia, optic atrophy, and neuropathy, MIM#609541)
- COQ4: green, (biallelic; Mitochondrial disease, MONDO:0044970) PMID:42277908 PMID:39776381
- SLC25A15: green, (biallelic; Hyperornithinemia-hyperammonemia-homocitrullinemia syndrome MIM#238970) PMID:16376511 PMID:22465082
- MAPK8IP3: green, (monoallelic; Neurodevelopmental disorder with or without variable brain abnormalities	618443) PMID:30945334
- RNF13: amber, (biallelic; Amyotrophic lateral sclerosis)
- AMFR: green, (biallelic; Spastic paraplegia 89, autosomal recessive, MIM# 620379) PMID:37119330
- CACNB1: amber, (biallelic; Congenital muscular dystrophy MONDO:0020121, CACNB1-related) PMID:41023410 | red, (?Malignant hyperthermia susceptibility) PMID:27832566 PMID:8943043
- NIPA1: green, (monoallelic; Spastic paraplegia 6) PMID:21419568; (monoallelic; Spastic paraplegia 6, autosomal dominant, MIM#	600363) PMID:14508710 PMID:15711826
- CACNA1S: green, (monoallelic; Malignant hyperthermia susceptibility type 5; Hypokalemic periodic paralysis, type 1, 170400) PMID:8004673 PMID:11591859; (monoallelic; {Malignant hyperthermia susceptibility 5}, 601887) PMID:20301325 PMID:28011884; (both monoallelic and biallelic; Congenital myopathy MONDO:0019952) PMID:28012042 PMID:31227654; (biallelic; Congenital myopathy 18 due to dihydropyridine receptor defect, OMIM #620246)
- HYCC1: amber, (biallelic; HMSN; Congenital cataracts, global developmental delay from 1 year, diffuse cerebral hypomyelination on MRI, neuropathy with SNCV)
- SGCB: green, (biallelic; Muscular dystrophy, limb-girdle, type 2E, 604286)
- ZFYVE26: green, (biallelic; Spastic paraplegia 15, autosomal recessive, MIM#	270700); (biallelic; Spastic paraplegia 15 MIM#270700) PMID:17661097 PMID:19438933
- KY: green, (biallelic; Myopathy, myofibrillar, 7, OMIM #617114); (biallelic; Myopathy, myofibrillar, 7 (MIM#617114)) PMID:27484770 PMID:27485408
- ATP6AP2: green, (x-linked; X-linked parkinsonism-spasticity syndrome, MONDO:0010482; syndromic X-linked intellectual disability Hedera type, MONDO:0010319) PMID:41131679 PMID:35779466
- SEMA3C: red, (unknown; Hirschsprung disease) PMID:25839327
- ASCC1: green, (biallelic; spinal muscular atrophy with congenital bone fractures 2 (MONDO:0014807; MIM#616867)) PMID:26924529 PMID:28218388; (biallelic; Spinal muscular atrophy with congenital bone fractures 2) PMID:26924529; (biallelic; Spinal muscular atrophy with congenital bone fractures 2 MIM#616867) PMID:30327447; (biallelic; Congenital Myopathy - MONDO:0019952) PMID:35838082
- GOSR2: green, (biallelic; Muscular dystrophy, congenital, with or without seizures, MIM# 620166) PMID:29855340
- IRF6: green, (monoallelic; Popliteal pterygium syndrome 1MIM#119500)
- RFC1: green, (biallelic; Cerebellar ataxia, neuropathy, and vestibular areflexia syndrome OMIM 614575) PMID:30926972 PMID:33103729; (biallelic; cerebellar ataxia with neuropathy and bilateral vestibular areflexia syndrome MONDO:0044720) PMID:38916676 PMID:38324175
- MIDEAS: amber, (monoallelic; Neurodevelopmental disorder, MONDO:0700092, ELMSAN1-related)
- ITGA7: green, (biallelic; Muscular dystrophy, congenital, due to ITGA7 deficiency, MIM# 613204) PMID:34552617 PMID:9590299
- KARS1 (lysyl-tRNA synthetase 1): amber, (biallelic; Charcot-Marie-Tooth disease, recessive intermediate, B (MIM#613641; MONDO:0013338)) PMID:20920668
- KCNK3: green, (monoallelic; Neurodevelopmental disorder, MONDO:0700092, KCNK3-related; developmental delay with sleep apnoea (DDSA)) PMID:36195757
- SVBP: amber, (biallelic; Spastic paraplegia 94, autosomal recessive, MIM#	621150) PMID:39412222
- ASCC3: green, (biallelic; Intellectual developmental disorder, autosomal recessive 81, MIM# 620700) PMID:35047834 PMID:21937992
- ATP1A2: green, (biallelic; Fetal akinesia, respiratory insufficiency, microcephaly, polymicrogyria, and dysmorphic facies, MIM# 619602; hydrops) PMID:30690204 | red, (monoallelic; Hypokalaemic periodic paralysis) PMID:30423015
- ADPRS: green, (biallelic; Neurodegeneration, childhood-onset, stress-induced, with variable ataxia and seizures (MIM#618170)) PMID:30100084 PMID:30401461
- TCAP: green, (biallelic; Muscular dystrophy, limb-girdle, type 2G, 601954) PMID:25055047 PMID:22029105 | red, (biallelic; Muscular dystrophy, limb-girdle, autosomal recessive 7 (MIM#601954)) PMID:25055047 PMID:22029105
- CHRM3: green, (biallelic; Prune belly syndrome, MIM# 100100; Posterior urethral valves & prune belly syndrome) PMID:22077972 PMID:31441039
- PHKB (phosphorylase kinase regulatory subunit beta): red, (biallelic; Phosphorylase kinase deficiency of liver and muscle, autosomal recessive 261750) PMID:9215682 PMID:30397902
- SMPX: green, (x-linked; Myopathy, distal, 7, adult-onset, X-linked, MIM# 301075) PMID:33974137
- CHAT (choline O-acetyltransferase): green, (biallelic; Myasthenic syndrome, congenital, 6, presynaptic, 254210) PMID:11172068 PMID:12756141; (biallelic; Congenital myasthenics syndrome associated with episodic apnea; Myasthenic syndrome, congenital, 6, presynaptic, 254210) PMID:11172068 PMID:12756141
- AIFM1: green, (x-linked; Combined oxidative phosphorylation deficiency 6 (COXPD6) (MIM#300816); Encephalamyopathy, Mitochondrial, X-Linked) PMID:20362274 PMID:22019070; (x-linked; X-linked hereditary sensory and autonomic neuropathy with hearing loss, MONDO:0010378; spondyloepimetaphyseal dysplasia, Bieganski type, MONDO:0010275) PMID:31523922 PMID:28842795; (x-linked; Combined oxidative phosphorylation deficiency 6; Cowchock syndrome) PMID:3856385 PMID:22019070 | red, (unknown)
- DNA2 (DNA replication helicase/nuclease 2): green, (monoallelic; Progressive external ophthalmoplegia with mitochondrial DNA deletions, autosomal dominant 6 MIM#615156) PMID:31636600 PMID:23352259
- BLTP1: green, (biallelic; Alkuraya-Kucinskas syndrome, MIM# 617822) PMID:29290337 PMID:30906834
- POLR3B: green, (monoallelic; Charcot-Marie-Tooth disease, demyelinating, type 1I, MIM# 619742); (both monoallelic and biallelic; POLR3B-related disorder, MONDO:0700277; leukodystrophy, hypomyelinating, 8, with or without oligodontia and/or hypogonadotropic hypogonadism, MONDO:0013722) PMID:39178560 PMID:38002527
- MET: amber, (monoallelic; ?Arthrogryposis, distal, type 11 (MIM#620019), AD) PMID:30777867
- ARX: amber, (x-linked; Epileptic encephalopathy, early infantile, 1 308350; Hydranencephaly with abnormal genitalia 300215) PMID:21416597
- NEMF (nuclear export mediator factor): green, (both monoallelic and biallelic; Intellectual developmental disorder with speech delay and axonal peripheral neuropathy, MIM# 619099; Intellectual disability) PMID:32934225
- ALG14: green, (biallelic; ALG14-congenital disorder of glycosylation, MONDO:0100559) PMID:28733338 PMID:34971077; (biallelic; Myasthenic syndrome, congenital, 15, without tubular aggregates 616227; Intellectual developmental disorder with epilepsy, behavioral abnormalities, and coarse )
- ATL3: green, (monoallelic; neuropathy, hereditary sensory, type 1F (MONDO:0014286)) PMID:24459106 PMID:30666337
- TMEM126B: green, (biallelic; mitochondrial complex 1 deficiency, nuclear type 29 MONDO:0032633) PMID:27374774 PMID:27374773
- NKX6-2 (NK6 homeobox 2): green, (biallelic; Spastic ataxia 8, autosomal recessive, with hypomyelinating leukodystrophy, 617560; MONDO:0033043) PMID:28575651 PMID:15601927
- SLC18A3: green, (biallelic; ophthalmopleggia and apnea; Myasthenic syndrome, congenital, 21, presynaptic, 617239) PMID:27590285 PMID:20123977 | amber, (biallelic; Myasthenic syndrome, congenital, 21, presynaptic, 617239; arthrogryposis) PMID:28188302 PMID:27590285
- NUBP2: amber, (biallelic; Neurodevelopmental disorder, MONDO:0700092) PMID:39867373
- PURA (purine rich element binding protein A): green, (monoallelic; Neurodevelopmental disorder with neonatal respiratory insufficiency, hypotonia, and feeding difficulties (OMIM 616158)) PMID:36768582
- KIF21A: green, (biallelic; Arthrogryposis multiplex congenita, MONDO:0015168, KIF21A-related) PMID:37921537 PMID:34740919; (monoallelic; Fibrosis of extraocular muscles, congenital, 1/3B, MIM#135700) PMID:37921537 PMID:39643435
- TSFM: green, (biallelic; Combined oxidative phosphorylation deficiency 3 610505) PMID:31267352 PMID:17033963
- TNNC2: amber, (monoallelic; Congenital Myopathy 15 (MIM#62016)) PMID:33755597
- CHRNG: green, (biallelic; Escobar syndrome, MIM# 265000; Multiple pterygium syndrome, lethal type, MIM# 253290) PMID:16826520 PMID:16826531; (biallelic; Multiple pterygium syndrome, lethal type, MIM# 253290; fetal akinesia deformation sequence syndrome/FADS) PMID:22167768
- TAF15: amber, (monoallelic; Amyotrophic lateral sclerosis) PMID:21438137 PMID:22065782
- STXBP1: red, (monoallelic; Spasticity; Early infantile epileptic encephalopathy 4) PMID:32815282
- PIEZO2: green, (biallelic; arthrogryposis, distal, with impaired proprioception and touch, MONDO:0014941) PMID:31968264 PMID:30941898; (both monoallelic and biallelic; Arthrogryposis, distal, type 3 (MIM#114300); Arthrogryposis, distal, type 5 (MIM#108145)) PMID:30941898 PMID:27653382
- MED12 (mediator complex subunit 12): green, (x-linked; MED12-related disorders) PMID:20301719
- PLP1: green, (x-linked; Spastic paraplegia 2, X-linked, MIM#	312920) PMID:15627202 PMID:8012387 | amber, (x-linked; Pelizaeus-Merzbacher disease (MIM#312080)) PMID:20301361 PMID:11872612
- DAO: red, (monoallelic; Amyotrophic Lateral Sclerosis) PMID:29274788 PMID:29895397
- TEFM: green, (biallelic; combined oxidative phosphorylation deficiency 58, MONDO:0957537) PMID:37721175 PMID:36823193
- FAM20C: amber, (biallelic; Raine syndrome, MIM# 259775)
- OPA3: green, (monoallelic; Optic atrophy 3 MONDO:0008133) PMID:31119193; (monoallelic; Optic atrophy 3 MONDO:0008133) PMID:31119193 PMID:28050599; (biallelic; 3-methylglutaconic aciduria, type III, MIM#	258501)
- MAN2B1: green, (biallelic; Alpha-mannosidosis MONDO:0009561) PMID:20301570
- ETFB: amber, (biallelic; Glutaric acidemia IIB 231680) PMID:12815589 PMID:7912128
- SBF2: green, (biallelic; Charcot Marie Tooth disease, type 4B2, MIM#604563) PMID:12554688 PMID:15477569
- FBLN5 (fibulin 5): green, (monoallelic; Neuropathy, hereditary, with or without age-related macular degeneration, MIM#608895) PMID:32757322 PMID:31945625
- LYSET: green, (biallelic; Dysostosis multiplex, Ain-Naz type 619345) PMID:33252156 PMID:40171858
- TWNK (twinkle mtDNA helicase): green, (both monoallelic and biallelic; Perrault syndrome (MIM#616138); Progressive external ophthalmoplegia with mitochondrial DNA deletions, autosomal dominant 3, MIM# 609286) PMID:25254289 PMID:25355836; (monoallelic; Progressive external ophthalmoplegia with mitochondrial DNA deletions, autosomal dominant 3 MIM#609286) PMID:20880070
- FAT1: red, (monoallelic; Facioscapulohumeral muscular dystrophy (MONDO:0001347), FAT1-related) PMID:25615407
- POMK: green, (biallelic; Muscular dystrophy-dystroglycanopathy (congenital with brain and eye anomalies), type A, 12, MIM# 615249; Muscular dystrophy-dystroglycanopathy (limb-girdle), t) PMID:32907597 PMID:31833209; (biallelic; Muscular dystrophy-dystroglycanopathy (congenital with brain and eye anomalies), type A, 12 MIM#615249) | amber, (biallelic; ?Muscular dystrophy-dystroglycanopathy (limb-girdle) type C, 12, 616094; Muscular dystrophy-dystroglycanopathy (congenital with brain and eye anomalies), type A) PMID:24556084 PMID:24925318
- ACO2: green, (biallelic; Mitochondrial disease, MONDO:0044970) PMID:33500398 PMID:32519519
